chondroitin hydrolase activity
Mus musculus, Gene Ontology annotations

Catalysis of the hydrolysis of hexosaminic linkages in chondroitin, a linear polymer structure composed of the repeating disaccharide unit [->4)-D-glucuronic acid-(1->3)-N-acetyl-D-galactosamine-(1-], also written as [->4GlcUA1->3GalNAc1-].

Identifier: GO:0052757
Synonyms: chondroitin endo-beta-galactosaminidase activity
Parent terms: is a endogalactosaminidase activity
Aspect: molecular function
Evidence codes: IEA electronic annotation; IMP mutant phenotype; ISO sequence orthology

Genes annotated directly (2):
- Hyal1 (hyaluronoglucosaminidase 1): enables, IMP (part of chondroitin sulfate proteoglycan catabolic process) PMID:22451654
- Hyal4 (hyaluronoglucosaminidase 4): enables, IEA; ISO (part of chondroitin sulfate proteoglycan catabolic process; occurs in lysosome) PMID:19889881
